Organism: Homo sapiens
Source: CellMarker 2.0
Tissue: Bladder
Condition: Bladder Cancer

Marker genes (3):
- LYZ (lysozyme): experiment (PMID 33033240)
- CSTB (cystatin B): experiment (PMID 34385456)
- CSF2RA (colony stimulating factor 2 receptor subunit alpha): experiment (PMID 34385456)

Cell type: Myeloid cell, Bladder, Bladder Cancer
Cell Ontology: CL:0000763
Papers: Single-cell RNA sequencing highlights the role of inflammatory cancer-associated fibroblasts in bladder urothelial carcinoma. Nature communications 2020 (PMID 33033240) | An N-Cadherin 2 expressing epithelial cell subpopulation predicts response to surgery, chemotherapy and immunotherapy in bladder cancer. Nature communications 2021 (PMID 34385456)
